Disease: X-linked keratosis follicularis spinulosa decalvans
Species: Rattus norvegicus
Database: Alliance of Genome Resources disease annotations
Description: A keratosis follicularis spinulosa decalvans that has material basis in mutation in the MBTPS2 gene.
Identifier: DOID:0080754
Synonyms: keratosis follicularis spinulosa decalvans cum ophiasi; KFSDX
Parent terms: is a X-linked recessive disease; is a keratosis follicularis spinulosa decalvans
Evidence codes: IEA electronic annotation

Associated genes (1):
- Mbtps2 (membrane-bound transcription factor peptidase, site 2): implicated via orthology, IEA based on MBTPS2 (Hsa)
